Organism: Homo sapiens
Source: ChEA3, ARCHS4 co-expression library
Content: the 300 genes whose expression follows the factor's most closely across public RNA-seq samples

Co-expressed genes (300):
RPS6KA6, RPSAP48, MAFF, KCNJ3, SHOX, GMFB, FGF23, KCNJ2, PRRG3, RAB12, CNNM2, HEPACAM, GDPGP1, BTBD7P1, NEDD4L, ZNF302, SLITRK5, IRF2BPL, PLEKHA3, LCMT2, TNFSF13B, SLITRK4, ZNF688, ATAD3C, SPATA4,
NPM1P40, KCNJ15, MARVELD2, SINHCAFP3, ZNG1C, LRAT, CACNA1D, USP8, HS3ST1, BTN3A2, HNRNPA1P54, CD47, ZNF414, SLC60A2P1, PAQR7, DNMT3A, PCDHB1, GPM6A, KLLN, ZNF26, NDUFV3, FAM184B, PLD5, STAG2, PDGFA,
PPARA, LIPH, DPP6, CACNA1A, WIPF2, ZC3H8, LYPD4, DNASE1, LRRC69, NOG, NTNG1, GPR85, RBM22P2, APOOL, NEGR1, BCDIN3D, ARID3A, TTC28, FAM124A, GABBR2, NABP1, SPATA17, BMPR1B, BAP1, BPNT1,
ZNF121, RBFOX3, RAD54L2, HTATSF1P1, FADS3, LRTM1, MIX23, CADM1, S1PR2, HMGN1P14, CELF4, PDE11A, MTHFD2P1, PDZD7, EMX2, CAMK2B, NEUROD1, LIN52, RNF168, AHDC1, DOCK7, PSG2, CEP43, RNF122, GFOD1,
LMOD3, CCNI2, YIPF4, LPIN3, PGBD4, TTC7B, TRIM13, FOXP1, PRRT2, SLC2A4, MIXL1, MAST4, ZNF333, PCDHGA10, AP1M1, NEK8, THRB, HNRNPA1P40, USP27X, OXA1L, SENP2, SPG7, RPLP0P2, VRK3, CPEB1,
DCUN1D3, GON4L, RAD52, BTBD9, PTGIR, SCAND2P, SCLY, SLC25A48, APOBEC3D, GTF2H5, PIAS2, CNR2, CELF5, ZNF557, LRRC37A, MYO15A, SULT1A1, DPPA4, AFMID, SLC25A45, SYT14, MAVS, TSLIG1, GANAB, STK33P1,
LPAR4, MTND4P35, RPS3AP46, RHOXF2B, MARCKSL1P2, HLA-DQA1, SEZ6, PARD6B, ERCC4, CNKSR2, SUZ12P1, TFAP4, SEC61A1, RPN1, SENP7, ELOCP4, NMTRS-TGA3-1, IGHD1-1, IGHD1-14, IGHD1-20, IGHD1-26, IGHD1-7, IGHD1OR15-1A, IGHD1OR15-1B, IGHD2-21,
IGHD4-11, IGHD4-17, IGHD4-23, IGHD4-4, IGHD4OR15-4A, IGHD4OR15-4B, IGHD5-12, IGHD5-18, IGHD5-24, IGHD5-5, IGHD5OR15-5A, IGHD5OR15-5B, IGHD6-13, IGHD6-19, IGHD6-25, IGHD6-6, IGHD7-27, IGHVIII-22-2, TRBD1, TRDD1, TRDD2, TRDD3, TRIM60P10Y, KRTAP5-14P, TSPY21P,
IGHD3OR15-3A, IGHD3OR15-3B, PGM5P2, ELOCP13, ZNG1E, TRIM41, PPM1K, ZNF397, WIPF3, ZNF320, YWHAEP2, RNF150, EYA1, TSPY16P, ZBTB8A, OSBPL6, MTATP6P2, ZBTB20, RHD, ARHGEF26, ANKS1B, MARVELD3, IGHD2OR15-2A, IGHD2OR15-2B, MYO10,
MTND3P3, ALG14, GJD2, MTND3P20, ELOCP9, CLDN11, PLCE1, CDY8P, MORC2, MYADML, GRAMD4P3, ZNHIT1, SDC3, CRIPT, FOXD2, IGKV2D-36, FLVCR1, MOGAT3, COX7B, ANK3, NAALADL2, DAW1, MED19, ISY1-RAB43, TTC39C,
FBXL17, BRK1P2, NPFFR1, MTCYBP18, PPIAL4G, PTGR3, METTL2A, EEF1A1P31, TIMM50, BLTP2, RPS3AP47, TRIM72, RIC8B, MYT1L, CA5A, ZBTB8B, SMG5, CACNG2, MACC1, ZSWIM1, ELOCP10, ELOCP34, GPLD1, RILPL1, FBXL18,
EIF5AL1, SCYL3, P4HB, SENP5, EIF4G1, MMAB, SND1, GPR35, APH1A, CNTLN, ELOC, HYPK, RPL23AP48, CT45A2, HYCC2, MRPS23, CNOT6L, FLII, MSX1, PCDH9, SPINK9, NOVA2, ELAVL3, CRIPTOP1, MAB21L3

Transcription factor: NEUROD2 (neuronal differentiation 2)
